UV-Sensitive Syndrome 2
Homo sapiens, Rat Genome Database disease ontology annotations

Identifier: DOID:9000316
Synonyms: UVSS2
Parent terms: is a UV-sensitive syndrome
Evidence codes: IAGP association of genotype and phenotype

Genes annotated directly (1):
- ERCC8 (ERCC excision repair 8, CSA ubiquitin ligase complex subunit): IAGP from ClinVar; IAGP from OMIM; IAGP from ClinVar PMID:14661080; 4 more
